Set: interstrand cross-link repair
Species: Homo sapiens
Database: Harmonizome dataset GO Biological Process Annotations 2023
Description: Removal of a DNA interstrand crosslink (a covalent attachment of DNA bases on opposite strands of the DNA) and restoration of the DNA. DNA interstrand crosslinks occur when both strands of duplex DNA are covalently tethered together (e.g. by an exogenous or endogenous agent), thus preventing the strand unwinding necessary for essential DNA functions such as transcription and replication. (Gene Ontology, GO_0036297)
Link: http://amigo.geneontology.org/amigo/term/GO_0036297
Set type: biological process
Association: gene-biological process associations from curated gene annotations
Measurement: association by literature curation

Genes (37):
ATR, CENPS, CENPX, DCLRE1A, DCLRE1B, DCLRE1C, ERCC4, ERCC6L2, EXO5, FAAP100, FAAP20, FAAP24, FANCA, FANCB, FANCC, FANCD2, FANCE, FANCF, FANCG, FANCI, FANCL, FANCM, FSCN1, HROB, MCM8,
MCM9, NEIL3, NUCKS1, POLN, RAD51, RAD51AP1, RFWD3, RNF168, RNF8, VCP, XPA, XRCC3
